immune effector process
Homo sapiens, Harmonizome dataset GO Biological Process Annotations 2015

Any process of the immune system that can potentially contribute to an immune response. (Gene Ontology, GO_0002252)

Link: http://amigo.geneontology.org/amigo/term/GO:0002252
Set type: biological process

Genes (394):
OAS3, RELA, TLR3, ILF3, MASP2, PAK1, CTSC, C1R, CD47, NLRP3, VAV1, EXOSC5, IFI16, SYK, POLR3C, APOBEC3G, MRGPRX2, CD40LG, IFITM1, IFNA7, EMP2, CX3CR1, SPON2, BNIP3L, STXBP3,
IFNA14, IFI44L, CD40, IFIT2, IFNK, IFNA4, POLR3H, MAVS, PSEN2, ABL1, YES1, TUSC2, CD3G, UNC13D, IFITM2, MYO10, ELANE, OASL, DBH, KLRD1, NCKAP1, DEFA3, SEMA4A, C1RL, NCKIPSD,
LILRB1, TRIM11, GATA3, RAET1G, CYFIP2, IFNA16, FCN1, ITFG2, RC3H2, VAMP7, PCBP2, EIF2AK2, MAPK1, LYN, KMT2E, RNASEL, LIG4, LIMK1, APOBEC3C, SLAMF7, ULBP3, BST2, TRIM25, CD180, ADARB1,
MBL2, C9, ARPC5, NLRC5, CTSG, ZP3, PLA2G6, IL6, PSEN1, IFNL2, TNFSF18, VAV2, BECN1, ACTR3, C1QB, FOXP3, MPO, EXO1, CFH, IL12B, BATF, FCN2, C8G, DDIT4, IFNA21,
IFITM3, IFNL4, WIPF2, ITGAL, TREM1, IFNG, IFNW1, OAS2, BAIAP2, POLR3G, IFIT1, CD86, LAT2, C8B, IFNLR1, RC3H1, EXOSC3, CD27, RSAD2, IL18R1, SBNO2, SAMHD1, NCF1, IRF3, DNAJC3,
PLSCR1, PTK2, OPRK1, PIK3CD, ATG7, IFNA5, CFD, APOBEC3H, CHGA, CD207, EXOSC6, RELB, FGR, MSH6, BCL3, C1QA, ITCH, HERC5, NBN, TRIM22, SRC, CXCL6, UNC93B1, SH2D1B, WIPF1,
RNF8, FCN3, SUSD4, FOXP1, PLPP4, CD55, RNF19B, CR1, POLR3A, ACE, BRK1, CD1C, C4BPB, XRCC4, ISG15, DICER1, STX11, TICAM1, WASF2, FCGR3A, GAPT, WIPF3, TRIM5, AICDA, PTGER4,
ULBP2, BTN3A3, C4BPA, GZMB, RASGRP1, NKX2-3, ITPR2, ANXA3, BCL2, DMBT1, IFNA10, APOBEC3B, MILR1, CCL3, IFIT3, C2, IRF1, MX2, CD247, SLC11A1, BCL10, C1S, LGALS8, PIK3CA, POLR3D,
ADAR, OAS1, ELMO1, HCK, IFNA17, PTX3, ITPR3, CADM1, GNL1, BNIP3, TYROBP, SERPINB9, LGALS1, ZC3HAV1, CAMK4, TUBB, PLD2, APOBEC3F, FAS, C1QC, IL10RB, SWAP70, TLR7, VAMP2, CFHR1,
LYST, MAPK3, TLR4, TLR8, IRF7, CPLX2, VAMP8, LEF1, CLU, RAC1, ABCF3, ARPC3, RAET1L, MYO1C, ACTG1, C3, CXCL5, C8A, ITPR1, JAGN1, CRP, DDX60, PTPRC, HLA-DQB1, ARPC2,
HYAL2, CTSH, POLR3K, ABCC9, C1QBP, F2RL1, ERCC1, IFNA6, PLCG2, CFL1, IL4, PI4K2A, PYCARD, CXCL10, KLRC2, ARPC1A, CGAS, ADAM17, TUBB4B, STAT2, DHX58, FCER1G, LBP, SLA2, GBF1,
DDX41, KLRF2, GPAM, CDC42, CLEC2A, NCK1, KRT1, SLFN11, IRF9, POLR3B, KIT, STAT1, PTPN6, RAET1E, RAB27A, FYN, JAG1, MLH1, MASP1, CARD9, PRKCD, ABI1, RGCC, S100A13, PRKCE,
PRDX1, POLR3F, ELMO2, IFNA2, IFNL3, PTK2B, PLA2G3, ULBP1, CR2, IRF5, LCP1, IL23A, WAS, FCGR1A, PLA2G1B, RORC, GRB2, ACTB, ELMOD2, ICAM1, CD46, TBK1, IFNE, MICA, CRTAM,
VAV3, FCGR2A, MYO1G, RPS6, STXBP2, HSPD1, PRF1, TRIM56, IFNB1, DOCK2, STING1, CD8A, MX1, C5, IFNL1, PMAIP1, ATP7A, PML, CD74, FADD, TP53, CXCL9, CFHR5, HSP90AA1, LAT,
GBP3, IFNA8, ISG20, EXOSC4, RNF168, PIK3R1, CRCP, GBP1, PLCG1, ZNF175, CFB, IFIT5, ACTR2, FAM111A, MYH2, RORA, DOCK1, FUT7, APOBEC1, MSH2, CFI, PLCL2, DLG1, C6, SERPING1,
PIK3R2, PIK3CB, VSIG4, CFP, IFNAR1, MYO1F, KIR3DL1, BTN3A2, C7, HSP90AB1, WASL, CRK, PIK3CG, KCNJ8, EOMES, CEBPG, ADA, MICB, GPR183
